Organism: Homo sapiens
Source: miEAA, NPInter precursor

microRNAs (3):
hsa-mir-206, hsa-mir-196a-2, hsa-mir-210

microRNA set: RP11-173P15.3
